GO term: signaling adaptor activity
Organism: Homo sapiens
Source: Gene Ontology annotations
Aspect: molecular function
Evidence codes: IBA biological aspect of ancestor; IC inferred by curator; IDA direct assay; IEA electronic annotation; IGI genetic interaction; IMP mutant phenotype; IPI physical interaction; ISS sequence or structural similarity; NAS non-traceable author statement; TAS traceable author statement
The binding activity of a molecule that brings together two or more molecules in a signaling pathway, permitting those molecules to function in a coordinated way. Adaptor molecules themselves do not have catalytic activity.
Identifier: GO:0035591
Synonyms: signaling protein recruiting activity; signalling adaptor activity
Parent terms: is a protein-macromolecule adaptor activity
Child terms with annotated genes: MAP kinase scaffold activity (12); JAK pathway signal transduction adaptor activity (3); signaling receptor complex adaptor activity (56)

Genes annotated directly (58):
- ABI1 (abl interactor 1): enables, IDA PMID:17101133; ISS; IBA; IEA
- ABI2 (abl interactor 2): enables, IDA PMID:17101133; IDA PMID:21107423; IBA; IEA
- AIM2 (absent in melanoma 2): enables, IDA (has input PYCARD) PMID:23530044; IDA (has input PYCARD) PMID:26197926; IDA (has input PYCARD) PMID:29440442; IDA (has input PYCARD) PMID:33980849; 1 more
- AXIN1 (axin 1): enables, TAS PMID:21799911; IEA
- BANK1 (B cell scaffold protein with ankyrin repeats 1): enables, IDA PMID:23555801
- BEX1 (brain expressed X-linked 1): enables, IDA PMID:16314316
- BLNK (B cell linker): enables, IDA (part of B cell receptor signaling pathway) PMID:11606584; IDA PMID:9697839; IBA
- CAB39 (calcium binding protein 39): enables, IGI with OXSR1, STK39 PMID:21423148
- CAPRIN1 (cell cycle associated protein 1): enables, IDA (part of negative regulation of translation; has input FMR1; directly positively regulates molecular condensate scaffold activity) PMID:31439799
- CARD9 (caspase recruitment domain family member 9): enables, IDA (part of positive regulation of canonical NF-kappaB signal transduction; has input BCL10; directly positively regulates protein-macromolecule adaptor activity) PMID:11053425; IBA
- CDC42SE2 (CDC42 small effector 2): enables, IDA PMID:10816584
- CRK: enables, IDA PMID:11870224; IDA PMID:12384576; IDA PMID:17515907; IBA; 1 more
- DAB1: enables, ISS; IEA
- DAB2IP (DAB2 interacting protein): enables, IDA PMID:19903888; IDA PMID:20080667
- DDX3X (DEAD-box helicase 3 X-linked): enables, IDA (part of positive regulation of type I interferon production; has input IKBKE; directly positively regulates protein serine/threonine kinase activity) PMID:23478265; IDA (part of cytoplasmic pattern recognition receptor signaling pathway; has input IKBKE; directly positively regulates protein serine/threonine kinase activity) PMID:23478265
- FCRL2 (Fc receptor like 2): enables, IDA PMID:11162587
- FMR1 (fragile X messenger ribonucleoprotein 1): enables, IDA (part of negative regulation of translation; has input CAPRIN1; directly positively regulates molecular condensate scaffold activity) PMID:31439799
- GPR161 (G protein-coupled receptor 161): enables, IDA (has input PRKAR1A; part of negative regulation of smoothened signaling pathway) PMID:38326651; IDA (has input PRKAR1B; part of negative regulation of smoothened signaling pathway) PMID:38326651; ISS (part of negative regulation of smoothened signaling pathway; has input PRKAR1A; directly positively regulates cAMP-dependent protein kinase regulator activity); IEA
- HAX1 (HCLS1 associated protein X-1): enables, IMP (part of granulocyte colony-stimulating factor signaling pathway; occurs in myeloid cell) PMID:23001182; IBA
- HCLS1 (hematopoietic cell-specific Lyn substrate 1): enables, IMP (part of granulocyte colony-stimulating factor signaling pathway; occurs in myeloid cell) PMID:23001182
- HOMER1 (homer scaffold protein 1): enables, IC PMID:14505576
- IKBKG (inhibitor of nuclear factor kappa B kinase regulatory subunit gamma): enables, IDA (part of positive regulation of ubiquitin-dependent protein catabolic process; directly positively regulates IkappaB kinase activity) PMID:27777308; IEA
- IRAK1 (interleukin 1 receptor associated kinase 1): enables, IMP (part of toll-like receptor 9 signaling pathway; directly positively regulates ubiquitin protein ligase activity) PMID:18824541
- IRAK2 (interleukin 1 receptor associated kinase 2): enables, IDA (part of toll-like receptor 4 signaling pathway; occurs in cytoplasm; directly positively regulates ubiquitin protein ligase activity) PMID:17878161
- IRS1 (insulin receptor substrate 1): enables, IDA PMID:16878150; IDA PMID:7493946
- IRS2 (insulin receptor substrate 2): enables, IDA PMID:15316008; IEA
- KHDRBS1 (KH RNA binding domain containing, signal transduction associated 1): enables, IDA PMID:9045636; IEA
- LAMP2 (lysosome associated membrane protein 2): enables, IDA (part of protein catabolic process; part of chaperone-mediated autophagy; part of negative regulation of NLRP3 inflammasome complex assembly; has input NLRP3) PMID:36586411
- LAT (linker for activation of T cells): enables, IDA PMID:9489702
- LDLRAP1: enables, IDA PMID:12221107
- MAVS: enables, IDA (part of antiviral innate immune response) PMID:16177806; IDA PMID:18818105; IMP PMID:20451243; IDA (has input NLRP3; part of protein localization to mitochondrion; part of positive regulation of NLRP3 inflammasome complex assembly) PMID:23582325; 3 more
- MPP7 (MAGUK p55 scaffold protein 7): enables, NAS PMID:14719143; TAS PMID:20702775
- MYD88: enables, IDA (part of toll-like receptor 4 signaling pathway; occurs in plasma membrane; directly positively regulates protein serine/threonine kinase activity) PMID:16751103; IDA (occurs in plasma membrane) PMID:16751103; IDA (part of toll-like receptor 5 signaling pathway; occurs in plasma membrane) PMID:16751103; IDA (directly positively regulates protein serine/threonine kinase activity) PMID:16751103; 2 more
- NCK1: enables, IDA PMID:16835242; IBA
- NCK2: enables, NAS PMID:16835242; IBA
- NF2 (NF2, moesin-ezrin-radixin like (MERLIN) tumor suppressor): enables, IDA (part of hippo signaling; occurs in cytoplasm; has input LATS2; directly positively regulates protein serine/threonine kinase activity) PMID:17974916
- NLRP1 (NLR family pyrin domain containing 1): enables, IDA (part of NLRP1 inflammasome complex assembly; has input PYCARD; directly positively regulates cysteine-type endopeptidase activator activity) PMID:22665479
- NLRP3 (NLR family pyrin domain containing 3): enables, IDA (has input PYCARD) PMID:27432880; IDA PMID:35114687; IDA PMID:35254907; IDA (has input PYCARD) PMID:35559676; 1 more
- NLRP6 (NLR family pyrin domain containing 6): enables, IDA (part of NLRP6 inflammasome complex assembly; has input PYCARD) PMID:34678144
- NOS1AP: enables, ISS PMID:9459447
- PAG1 (phosphoprotein membrane anchor with glycosphingolipid microdomains 1): enables, NAS PMID:10790433
- RACK1 (receptor for activated C kinase 1): enables, IMP (part of cellular response to glucose stimulus; part of response to endoplasmic reticulum stress) PMID:20103773
- RIPK2 (receptor interacting serine/threonine kinase 2): enables, IDA (part of defense response to bacterium; part of nucleotide-binding oligomerization domain containing 2 signaling pathway; has input RIPK2) PMID:16824733; IDA PMID:29452636; IDA PMID:30026309; IDA PMID:30279485; 1 more
- SCRIB (scribble planar cell polarity protein): enables, IDA (part of polarized epithelial cell differentiation; occurs in cell-cell junction) PMID:27380321; IBA
- SH2B2: enables, IDA PMID:9233773; IEA
- SLA2: enables, IDA PMID:11891219; IBA
- SQSTM1 (sequestosome 1): enables, IDA (part of protein targeting to vacuole involved in autophagy; has input AIM2; part of obsolete selective autophagy; part of protein catabolic process) PMID:27498865
- STAP1: enables, IPI with TEC PMID:10518561; IEA; IBA
- STAT3 (signal transducer and activator of transcription 3): enables, IPI with SYK PMID:31145836
- STING1 (stimulator of interferon response cGAMP interactor 1): enables, IDA (directly positively regulates protein serine/threonine kinase activity) PMID:23747010; IDA (part of positive regulation of type I interferon production; has input IRF3; has input TBK1; directly positively regulates protein serine/threonine kinase activity) PMID:25636800; IDA (part of cGAS/STING signaling pathway; has input IRF3; has input TBK1; directly positively regulates protein serine/threonine kinase activity) PMID:25636800; IDA (has input TBK1; directly positively regulates protein serine/threonine kinase activity) PMID:25636800; 9 more
- TAX1BP1 (Tax1 binding protein 1): enables, IDA (part of negative regulation of canonical NF-kappaB signal transduction) PMID:18239685; IEA
- TIRAP: enables, IDA (part of toll-like receptor 4 signaling pathway; occurs in plasma membrane; has input MYD88) PMID:16751103
- TRADD (TNFRSF1A associated via death domain): enables, ISS (directly positively regulates signaling adaptor activity); IEA
- WWC1 (WW and C2 domain containing 1): enables, IDA (part of hippo signaling; occurs in cytoplasm; has input LATS1; has input SAV1; has input LATS2) PMID:35429439; IEA
- WWC2 (WW and C2 domain containing 2): enables, IDA (part of hippo signaling; occurs in cytoplasm; has input SAV1; has input LATS2) PMID:35429439; IDA (part of hippo signaling; occurs in cytoplasm; has input LATS1; has input SAV1; has input LATS2) PMID:35429439; IEA
- WWC3 (WWC family member 3): enables, IDA (part of hippo signaling; occurs in cytoplasm; has input LATS1; has input SAV1; has input LATS2) PMID:35429439; IEA
- YWHAE (tyrosine 3-monooxygenase/tryptophan 5-monooxygenase activation protein epsilon): enables, IDA (part of cytoplasmic pattern recognition receptor signaling pathway; occurs in mitochondrial membrane; has input RIGI; has input MAVS; directly positively regulates signaling adaptor activity) PMID:22607805; IDA (directly positively regulates ubiquitin protein ligase activity) PMID:22607805
- ZDHHC11 (zDHHC palmitoyltransferase 11): enables, IDA PMID:29429998

Genes annotated directly: enables, IBA (20):
- ABI3 (ABI family member 3)
- CARD10 (caspase recruitment domain family member 10)
- CARD11 (caspase recruitment domain family member 11)
- CARD14 (caspase recruitment domain family member 14)
- DOK1 (docking protein 1)
- DOK3 (docking protein 3)
- DOK4 (docking protein 4)
- DOK5 (docking protein 5)
- DOK6 (docking protein 6)
- GAB3 (GRB2 associated binding protein 3)
- GRAPL
- SOCS6
- SOCS7
- TICAM2
- TRAF1 (TNF receptor associated factor 1)
- TRAF3 (TNF receptor associated factor 3)
- TRAF4 (TNF receptor associated factor 4)
- TRAF5 (TNF receptor associated factor 5)
- TRAF6 (TNF receptor associated factor 6)
- WDR59 (WD repeat domain 59)

Genes annotated directly: enables, IEA (10):
- BCL10
- DOK7 (docking protein 7)
- FADD (Fas associated via death domain)
- IRAK1BP1 (interleukin 1 receptor associated kinase 1 binding protein 1)
- MROH2B (maestro heat like repeat family member 2B)
- RIPK1 (receptor interacting serine/threonine kinase 1)
- SARM1 (sterile alpha and TIR motif containing 1)
- SH2B1
- SH2B3
- STAP2

Genes annotated directly: enables, IBA; IEA (4):
- CRKL
- GAB1 (GRB2 associated binding protein 1)
- TICAM1
- TRAF2 (TNF receptor associated factor 2)

Further genes annotated to more specific terms (55):
AKAP13, CD19, CD3E, CD3G, CDH5, DEDD2, DLG4, DLG5, DOK2, DUSP19, FRS2, FRS3, GAB2, GAB4, GIT1, GNB1, GNB2, GNB3, GNB4, GNB5, GNGT1, GRB10, GRB2, GRIP1, HOMER2,
IFNAR1, IFNAR2, IQGAP1, IRS4, KSR1, KSR2, LRRK2, MAGI2, MAP2K1, MAP2K2, MAPK8IP1, MAPK8IP2, MAPK8IP3, MMS19, NUP62, PIK3R1, PTPN11, RGS14, ROPN1B, SH3RF1, SHANK1, SHANK2, SHANK3, SHB, SHC1,
SOCS2, SORBS1, SPAG9, SPATA2, TRAT1
